Organism: Homo sapiens
Source: Harmonizome dataset NURSA Protein Complexes
Set type: protein complex
Association: protein-protein complex associations by identification of protein in complex recovered using IP-MS
Measurement: protein complex by immuno-precipitation followed by mass spectrometry

Genes (228):
RFC4, GTF2I, EIF4G1, ARID4B, EEF1G, SMARCC2, NOP56, ACTC1, RPL19, WTAP, TUBB6, PCBP1, KDM5A, POLR1C, SMC3, SMARCA4, MAGED2, U2AF2, MDC1, C4B, SLTM, MKI67, XRCC6, SPTBN1, TBL3,
DHX9, HSP90B1, KPNB1, GTF3C5, PDS5A, HSPB1, DKC1, H2AC8, EXOSC10, NPM1, RPL10, DDX5, PARP1, GCN1, KCTD20, KMT2A, H1-3, TUBB4B, MYH9, PRPF19, SPTAN1, RBM10, HNRNPK, RPL10A, NUMA1,
SUPT16H, SSRP1, RBM25, HNRNPU, TUBA4A, RPL18, HRNR, TPR, NCOR1, UBTF, INTS4, WDR36, DDX52, RCN1, SCAF4, SNRNP200, FANCI, HNRNPM, HNRNPF, ILF2, EIF4A3, MTA2, HSPA1B, KNOP1, RPS4X,
SF3B1, RFC3, TOP2B, DSP, TUBB3, PTBP1, DDX19A, PCBP2, TOP2A, EPRS1, DDX50, CLTC, GTF3C3, SAFB, RPL13, PHF12, HP1BP3, YBX1, DSG1, RFC1, KIF23, HNRNPH2, PUF60, POLDIP3, SIN3B,
SMARCD3, API5, HDAC2, TUBA1B, CNOT1, HCFC1, TMPO, BLM, NOP2, EBNA1BP2, ZC3H18, EXOSC3, TOP1, LMNA, SPATS2, ELOA, RPLP0, U2AF1, GTF3C4, WDR5, FIP1L1, RBM39, HSPA6, POLR1G, MAD1L1,
CENPF, RBMX, PRPF40A, C12orf43, IQGAP1, BTBD10, SPTY2D1, HNRNPA1, RPL18P4, ACTB, HSPA5, DIDO1, WDR82, KPNA6, RANBP2, SEC16A, EXOSC6, IGFBP3, RIF1, ZFP91, DYNC1H1, HSP90AA1, PATL1, SQSTM1, SF3A1,
FBL, RPL7, DDX24, RPL15, DDX18, TUBB, HDAC1, RPS3, BRIX1, ZNF148, SMARCA5, NAT10, RBM28, IARS1, ARID2, NONO, HMGB2, SCAF11, DDX21, S100A9, NUP153, TUBA3E, DNM2, DCD, NUCLEOLIN,
CSTA, PRPF8, HSPA9, NMNAT1, HSP90AB1, SNRNP40, RACGAP1, MAP3K2, RRM2, EIF2S1, RPL4, PBRM1, POLR1E, YWHAZ, RPL6, TARDBP, NOP58, TBL1XR1, DDX17, VIM, RPL8, HNRNPR, RRP1B, RBM15, OXCT1,
AHNAK, HNRNPA3, TCOF1, ILF3, CPSF6, PLOD1, TJP2, EHBP1, MYBBP1A, MATR3, DDB1, PNO1, HSPA1L, RPL3, POLR1A, NOLC1, HSPA8, RFC2, RPS27A, RPL7A, SF3B2, EXOSC2, HUWE1, SP1, EMSY,
MORF4L1, RAVER1, RPS8

Gene set: BL1110 (CENPF)
